# negative regulation of cellular response to drug

Organism: Candida tropicalis MYA-3404
Source: Gene Ontology annotations
Aspect: biological process
Evidence codes: IEA electronic annotation

Any process that stops, prevents or reduces the frequency, rate or extent of cellular response to drug.

Genes annotated directly (1):
- STB5 (Stb5p): acts upstream of or within, IEA

Identifier: GO:2001039
Parent terms: is a negative regulation of cellular process; is a negative regulation of response to drug; is a regulation of cellular response to drug
Regulates: negatively regulates cellular response to xenobiotic stimulus
